Organism: Caenorhabditis elegans
Source: Alliance of Genome Resources disease annotations
Evidence codes: IEA electronic annotation

Associated genes (1):
- gpn-1 (GlyPicaN): implicated via orthology, IEA based on GPC6 (Hsa)

Disease: omodysplasia 1
An omodysplasia that is characterized by severe congenital micromelia with shortening and distal tapering of the humeri and femora to give a club-like appearance and that has material basis in homozygous or compound heterozygous mutation in the GPC6 gene on chromosome 13q32.
Identifier: DOID:0080844
Synonyms: Congenital Micromelic Dysplasia with Dislocation of Radius; GPC6-RELATED CONDITION; Micromelic dysplasia dislocation of radius; OMOD1; omodysplasia (Maroteaux); omodysplasia, autosomal recessive
Parent terms: is a autosomal recessive disease; is a omodysplasia
